Hermaphroditism
Homo sapiens, Enrichr library Jensen DISEASES

Set type: genes associated with a disease
Resource: http://diseases.jensenlab.org/

Genes (12):
- SRY (sex determining region Y)
- DMRT1 (doublesex and mab-3 related transcription factor 1)
- TBX4 (T-box transcription factor 4)
- MT-TC (mitochondrially encoded tRNA cysteine)
- MT-TT (mitochondrially encoded tRNA threonine)
- KAT6B (lysine acetyltransferase 6B)
- MT-TG (mitochondrially encoded tRNA glycine)
- 28S
- DDX3Y (DEAD-box helicase 3 Y-linked)
- MT-TF (mitochondrially encoded tRNA phenylalanine)
- FIGLA (folliculogenesis specific bHLH transcription factor)
- MT-TH (mitochondrially encoded tRNA histidine)
